# BL5856 (CDCA3)

Organism: Homo sapiens
Source: Harmonizome dataset NURSA Protein Complexes
Set type: protein complex
Association: protein-protein complex associations by identification of protein in complex recovered using IP-MS
Measurement: protein complex by immuno-precipitation followed by mass spectrometry

Genes (217):
PHGDH, CUTA, SMARCC2, GAPDH, CKAP5, SEPTIN8, HSP90AA1, RAD50, CCT3, MATR3, TTK, NDRG1, CCT2, DNAJA1, BMP6, TPM3, DVL3, MAP2K2, DDX46, CDKN2AIP, TUBA1B, PRPF8, CYFIP1, CHTF18, ABCF1,
CLASP2, PSMD5, SFPQ, RPA1, PCBP1, KPNA6, SNRPB, EEF1G, EIF4A1, CCAR2, TCP1, TRIM21, TUBB4B, TUBA4A, SMC3, SMARCA4, TUBB, RUVBL1, INTS3, MAD1L1, MAP2K1, HSPD1, RBM25, PSMC6, RAVER1,
RPLP0, RAD51AP1, IQGAP1, TRIP13, DYNC1H1, CDC5L, ABCF3, MAP7, ZNF574, THAP12, RTCA, KNSTRN, RANGAP1, YWHAZ, DSP, TMEFF1, YWHAE, SRP54, TBC1D4, USO1, TKT, DDX5, EHD4, PUF60, KPNB1,
FLNA, EIF4G1, KIF23, FUBP1, MAGED2, ARHGEF1, CCT4, IPO7, ZNF598, XPO5, KIF11, BTBD10, ACTB, VAT1, VIM, MARS1, RPS6KB2, NPM1, DIAPH3, NUMA1, KIFBP, POU2F1, PSMA5, C4B, HSPA8,
DARS1, ARHGAP1, EIF2S1, TSC2, AHSA1, USP10, KIF2C, KCTD20, EPRS1, GATAD2B, SMC2, SMC4, ATP6V1H, TBC1D15, FASN, CHD8, DDX39A, MMS19, HTATIP2, RPS4X, PSMC2, SMC1A, NCBP1, SEC16A, FEN1,
NMD3, CCT7, PFKP, TPI1, HSPA5, IPO8, MYL6B, RFC4, RBBP4, GCN1, STAT3, EXOC4, PRDX6, TARDBP, NCK1, PARP1, ORC6, CCT8, ERCC4, HNRNPK, HSP90AB1, GPN1, HUWE1, RFC2, LRWD1,
TNPO3, LOC399715, MSH6, DDB1, SPAG5, DCD, XAB2, PCBP2, LARS1, PHF21A, MSH2, CAPG, SF3B4, SYDE1, IARS1, CCT5, DYNC1LI1, TNPO1, PSMC5, EEF1A1, OXSR1, PABPC4, DIAPH1, GTF2I, YWHAQ,
ANLN, NUDC, HRNR, KPNA1, MYO1E, TUBB2A, RUVBL2, RNH1, HNRNPH2, MED1, RACGAP1, NUCLEOLIN, BABAM1, KPNA2, NIBAN2, GATAD2A, LMNA, RFC3, HDLBP, DNM1L, XIAP, CDCA3, SHC1, CDK2, WIZ,
AIP, NELFB, ARHGEF2, NACC1, YWHAG, PDS5A, EFHD2, PDCD4, EIF4A3, NCAPG, BZW2, CUL4A, TPR, SSB, NOL7, TLN1, FHL3
